Organism: Homo sapiens
Source: DSigDB
Evidence: ChEMBL activity

Targets (1):
- EHMT2 (euchromatic histone lysine methyltransferase 2): Potency 31622.8 nM

Compound: Enrofloxacin
